LSM12 (Homo sapiens): relations recorded in MSigDB transcription factor motif sets

LSM12 has its expression controlled by CREB1; GATA4; MAZ; NRF1; POU3F1; SPI1; STAT5A; STAT6; TCF3; TFCP2; VSX1.